# Oral Lichen Planus

Organism: Homo sapiens
Source: miEAA, HMDD precursor

microRNAs (8):
hsa-mir-595, hsa-mir-190a, hsa-mir-29a, hsa-mir-146a, hsa-mir-146b, hsa-mir-155, hsa-mir-628, hsa-mir-26b
